Gene set: Cardiac Muscle Tissue Development (GO:0048738)
Species: Homo sapiens
Database: Enrichr library GO Biological Process 2026
Set type: genes annotated to a Gene Ontology biological process
Resource: http://www.geneontology.org/

Genes (53):
- NPPB (natriuretic peptide B)
- MSX1 (msh homeobox 1)
- NOTCH2 (notch receptor 2)
- NRG1 (neuregulin 1)
- MYLK2 (myosin light chain kinase 2)
- ASB2 (ankyrin repeat and SOCS box containing 2)
- MAML1 (mastermind like transcriptional coactivator 1)
- SMAD1 (SMAD family member 1)
- SIRT6 (sirtuin 6)
- GJA1 (gap junction protein alpha 1)
- BMP7 (bone morphogenetic protein 7)
- SMAD5 (SMAD family member 5)
- BMPR1A (bone morphogenetic protein receptor type 1A)
- SGCZ (sarcoglycan zeta)
- ZFPM1 (zinc finger protein, FOG family member 1)
- BMPR2 (bone morphogenetic protein receptor type 2)
- ANKRD1 (ankyrin repeat domain 1)
- CBY1 (chibby 1, beta catenin antagonist)
- FER1L6 (fer-1 like family member 6)
- SMAD4 (SMAD family member 4)
- BMP5 (bone morphogenetic protein 5)
- SCN5A (sodium voltage-gated channel alpha subunit 5)
- GREM1 (gremlin 1, DAN family BMP antagonist)
- GATA6 (GATA binding protein 6)
- HEY2 (hes related family bHLH transcription factor with YRPW motif 2)
- MSX2 (msh homeobox 2)
- BMP2 (bone morphogenetic protein 2)
- NOTCH1 (notch receptor 1)
- GATA4 (GATA binding protein 4)
- TBX20 (T-box transcription factor 20)
- CSRP3 (cysteine and glycine rich protein 3)
- AKAP13 (A-kinase anchoring protein 13)
- RBP4 (retinol binding protein 4)
- NPPA (natriuretic peptide A)
- MSC (musculin)
- KDM6B (lysine demethylase 6B)
- SIK1 (salt inducible kinase 1)
- GJA5 (gap junction protein alpha 5)
- SGCG (sarcoglycan gamma)
- MESP1 (mesoderm posterior bHLH transcription factor 1)
- NDUFV2 (NADH:ubiquinone oxidoreductase core subunit V2)
- MYL7 (myosin light chain 7)
- HEY1 (hes related family bHLH transcription factor with YRPW motif 1)
- MYOCD (myocardin)
- TCAP (titin-cap)
- PRMT1 (protein arginine methyltransferase 1)
- NKX2-5 (NK2 homeobox 5)
- ADAMTS9 (ADAM metallopeptidase with thrombospondin type 1 motif 9)
- TTN (titin)
- SGCD (sarcoglycan delta)
- ACTC1 (actin alpha cardiac muscle 1)
- TBX2 (T-box transcription factor 2)
- GATA5 (GATA binding protein 5)
